fatty acid beta-oxidation using acyl-CoA dehydrogenase
Rattus norvegicus, Gene Ontology annotations

A fatty acid beta-oxidation pathway in which the initial step of each oxidation cycle, which converts an acyl-CoA to a trans-2-enoyl-CoA, is catalyzed by acyl-CoA dehydrogenase; the electrons removed by oxidation pass through the respiratory chain to oxygen and leave H2O as the product. Fatty acid beta-oxidation begins with the addition of coenzyme A to a fatty acid, and ends when only two or three carbons remain (as acetyl-CoA or propionyl-CoA respectively).

Identifier: GO:0033539
Parent terms: is a fatty acid beta-oxidation
Aspect: biological process
Evidence codes: IBA biological aspect of ancestor; IC inferred by curator; IDA direct assay; IEA electronic annotation; ISO sequence orthology; ISS sequence or structural similarity

Genes annotated directly (10):
- Acads (acyl-CoA dehydrogenase short chain): involved in, IDA PMID:3968063; IBA; IEA; ISO
- Etfa (electron transfer flavoprotein subunit alpha): involved in, ISS; IBA; IEA; ISO
- Acadl (acyl-CoA dehydrogenase, long chain): involved in, IDA PMID:3968063; IBA; IEA; ISO
- Acad11 (acyl-CoA dehydrogenase family, member 11): involved in, IBA; IEA; ISO
- Etfb (electron transfer flavoprotein subunit beta): involved in, ISS; IBA; IEA; ISO
- Ivd (isovaleryl-CoA dehydrogenase): involved in, IC PMID:6401713; ISO
- Etfdh (electron transfer flavoprotein dehydrogenase): involved in, ISO
- Gcdh (glutaryl-CoA dehydrogenase): involved in, IBA; IEA; ISO
- Acadm (acyl-CoA dehydrogenase medium chain): involved in, IDA PMID:3968063; IBA; IEA; ISO
- Acadvl (acyl-CoA dehydrogenase, very long chain): involved in, ISS; ISO
